Organism: Arabidopsis thaliana
Source: Gene Ontology annotations
Aspect: biological process
Evidence codes: IBA biological aspect of ancestor; IDA direct assay; IEA electronic annotation; IMP mutant phenotype; ISS sequence or structural similarity

Genes annotated directly (23):
- AT1G05577 (UPSTREAM OF FLC protein (DUF966)): involved in, IMP PMID:30737509; IEA
- AT2G16385 (aspartate carbamoyltransferase): involved in, IMP PMID:28104889; IBA
- AT2G28150 (UPSTREAM OF FLC protein (DUF966)): involved in, IMP PMID:30737509; IEA
- AT3G46110 (UPSTREAM OF FLC-like protein (DUF966)): involved in, IMP PMID:30737509; IEA
- AT3G60650 (uncharacterized protein): involved in, IMP PMID:22815541
- AT4G34600 (uncharacterized protein): involved in, IMP PMID:28104889; IBA
- AT5G10150 (UPSTREAM OF FLC protein (DUF966)): involved in, IMP PMID:30737509; IEA
- AT5G59790 (UPSTREAM OF FLC protein (DUF966)): involved in, IMP PMID:30737509; IEA
- ATMIN7 (HOPM interactor 7): involved in, IMP PMID:23737757
- ATPC2 (ATPase, F1 complex, gamma subunit protein): acts upstream of or within, IMP PMID:22328157
- ATX1: involved in, IMP PMID:25205583
- CLE18 (CLAVATA3/ESR-RELATED 18): involved in, IDA PMID:22307643
- CLE6 (CLAVATA3/ESR-RELATED 6): involved in, IDA PMID:22307643
- CSI1 (binding protein): involved in, IMP PMID:7743935
- GSO1 (Leucine-rich repeat transmembrane protein kinase): involved in, IMP PMID:28104889; IEA
- GSO2 (Leucine-rich repeat transmembrane protein kinase): involved in, IMP PMID:28104889; IEA
- MYB36 (myb domain protein 36): involved in, IMP PMID:26124109; IMP PMID:26371322
- RGF1: involved in, IDA PMID:22307643; IMP PMID:25856240
- RGF2: involved in, IMP PMID:25856240; ISS
- RGF5: involved in, IDA PMID:22307643
- RGF6: involved in, IDA PMID:22307643
- RGF9: involved in, IDA PMID:22307643
- VPS45 (vacuolar protein sorting 45): involved in, IMP PMID:23737757

Genes annotated directly: involved in, ISS (4):
AT3G02242, RGF3, RGF7, RGF8

Further genes annotated to more specific terms (3):
CPC GL2 SUB

GO term: regulation of root morphogenesis
Any process that modulates the frequency, rate or extent of root morphogenesis.
Identifier: GO:2000067
Parent terms: is a regulation of plant organ morphogenesis
Regulates: regulates root morphogenesis
Child terms with annotated genes: regulation of trichoblast fate specification (3)
